# small molecule transport: normal

Organism: Candida albicans SC5314
Source: Candida Genome Database phenotype annotations

Transport of small molecules into, out of, or within the cell.

Genes whose perturbation gives this phenotype (2):
- SSY1 (Ssy1p): null, heterozygous diploid, classical genetics, histidine-activated amino acid transport PMID:14871944
- FTR1 (high-affinity iron permease): null, heterozygous diploid, classical genetics, wild-type growth using diferric transferrin iron source PMID:16113264
